# MP_DECREASED_HIPPOCAMPAL_COMMISSURE_SIZE

Organism: Mus musculus
Source: MSigDB 2026.2.Mm, Mammalian Phenotype Ontology

reduced size of the triangular subcallosal plate of commissural fibers resulting from the converging of the right and left fornix bundles which exchange numerous fibers and which curve back in the contralateral fornix to end in the hippocampus of the opposite side

Members (8):
Trim67, Robo1, Usp14, App, Shtn1, Itpr3, Cables1, Draxin

Exact source: MP:0008222
